Organism: Danio rerio
Source: Alliance of Genome Resources disease annotations
Evidence codes: IEA electronic annotation

Associated genes (1):
- aco2 (aconitase 2, mitochondrial): implicated via orthology, IEA based on ACO1 (Sce), ACO2 (Hsa)

Disease: optic atrophy 9
An optic atrophy characterized by early childhood onset of decreased visual acuity and pallor of the optic discs, severely reduced visual acuity, paracentral scotoma, red-green dyschromatopsia, and temporal optic atrophy at the fundus that has material basis in homozygous or compound heterozygous mutation in the ACO2 gene on chromosome 22q13.2.
Identifier: DOID:0111442
Synonyms: OPA9
Parent terms: is a autosomal recessive disease; is a Hereditary Optic Atrophies
